Organism: Homo sapiens
Source: Harmonizome dataset GO Cellular Component Annotations 2023
Set type: cellular component
Association: gene-cellular component associations from curated gene annotations
Measurement: association by literature curation

Genes (26):
BUD13 DDX46 HTATSF1 PHF5A RBMX2 SF3A1 SF3A2 SF3A3 SF3B1 SF3B2 SF3B3 SF3B4 SF3B5 SF3B6 SNIP1 SNRPA1 SNRPB SNRPB2 SNRPD1 SNRPD2 SNRPD3 SNRPE SNRPF SNRPG SNRPGP15
SNRPN

Set: U2 snRNP
A ribonucleoprotein complex that contains small nuclear RNA U2. (Gene Ontology, GO_0005686)
Link: http://amigo.geneontology.org/amigo/term/GO:0005686
